Set: ENO2
Species: Homo sapiens
Database: Harmonizome dataset Pathway Commons Protein-Protein Interactions
Description: enolase 2 (gamma, neuronal). This gene encodes one of the three enolase isoenzymes found in mammals. This isoenzyme, a homodimer, is found in mature neurons and cells of neuronal origin. A switch from alpha enolase to gamma enolase occurs in neural tissue during development in rats and primates. [provided by RefSeq, Jul 2008] (NCBI Entrez Gene Database, 2026)
Link: http://www.ncbi.nlm.nih.gov/gene/2026
Set type: interacting protein
Association: protein-protein associations from low-throughput or high-throughput protein-protein interaction data
Measurement: association by data aggregation

Genes (811):
A2M, AAK1, AAMP, ACACA, ACADM, ACAT1, ACD, ACOX1, ACTA2, ACTB, ACTBL2, ACTN1, ADAR, AGL, AGO1, AGO2, AGO3, AHCY, AHNAK, AHSA1, AIFM1, AKT1, ALB, ALDH1B1, ALDH2,
ALDH3A2, ALDH9A1, ALDOC, ALYREF, AMPD1, ANK2, ANKFY1, ANXA1, ANXA11, ANXA2, ANXA4, ANXA7, APOBEC3B, ARF1, ARG1, ASB5, ASB9, ATG16L1, ATG3, ATG4A, ATG4B, ATG7, ATP1A1, ATP1A2, ATP5F1A,
ATP5F1B, ATP5F1C, ATP5MG, ATP5PO, ATP6V1G2, AZGP1, BAG4, BCAS2, BCKDHA, BCL2L2-PABPN1, BEND5, BMERB1, BRIX1, BUB3, C18orf32, C1QBP, C6orf47, C8orf33, CAD, CALM1, CALML5, CALR, CAND1, CANX, CAPZB,
CARM1, CAT, CBR3, CBS, CCT2, CCT3, CCT4, CCT5, CCT6A, CCT7, CCT8, CDC5L, CDK2, CDK4, CDSN, CFL1, CHD4, CHTOP, CIRBP, CIZ1, CKAP4, CKB, CLIC1, CLINT1, CLTC,
CLTCL1, CNN3, COA6, COASY, COPB1, COXFA4, CPSF1, CPSF6, CRKL, CSNK2A1, CSNK2A2, CSTA, CSTB, CTPS1, CTSA, CTSD, CUL1, CUL2, CUL3, CUL4B, CYP2C8, CYP4Z2P, DAP3, DARS1, DAZAP1,
DCD, DDB1, DDOST, DDX1, DDX17, DDX20, DDX21, DDX24, DDX27, DDX3X, DDX5, DENND3, DGAT2L7P, DHX15, DHX30, DHX36, DHX57, DHX8, DHX9, DKC1, DLAT, DLD, DLST, DNAAF4, DNAJA1,
DNAJB1, DNAJC10, DNAJC7, DOCK7, DOK1, DOK7, DPF2, DSC2, DSG1, DSG4, DSP, DUT, DYNC1H1, DYNC1LI1, EBNA1BP2, ECH1, EEF1A1, EEF1A2, EEF1B2, EEF1G, EEF2, EFHD2, EFTUD2, EIF2AK2, EIF4A1,
EIF5A, EIF5A2, EIF6, ELAVL1, ENO1, ENO3, ENSA, EPDR1, EPPK1, EPRS1, ERH, EWSR1, EXOSC1, EXOSC10, EXOSC2, EXOSC3, EXOSC4, EXOSC9, EZR, F7, F8, FAM91A1, FASN, FAU, FBL,
FLCN, FLG2, FLNA, FLNB, FLNC, FNIP1, FOXK1, FOXK2, FTO, FTSJ3, FUS, FYCO1, G3BP1, G3BP2, GABARAP, GABARAPL1, GABARAPL2, GAPDH, GAR1, GARS1, GART, GFAP, GLA, GM2A, GMDS,
GMPPA, GMPS, GNL3, GPC4, GPC6, GPI, GRB2, GRSF1, GRWD1, GSN, GSTP1, GTF2I, GTF3C3, GTPBP4, GUCY2F, GYG1, GYS1, H1-0, H1-1, H1-10, H1-2, H1-6, H2AC4, H2AZ2, H2BC13,
H2BC21, H4C6, HABP4, HACD3, HADHA, HADHB, HAT1, HK1, HLA-B, HNRNPA0, HNRNPA1, HNRNPA2B1, HNRNPA3, HNRNPAB, HNRNPC, HNRNPCL1, HNRNPD, HNRNPDL, HNRNPF, HNRNPH1, HNRNPH2, HNRNPH3, HNRNPK, HNRNPL, HNRNPM,
HNRNPR, HNRNPU, HNRNPUL1, HNRNPUL2, HP1BP3, HPRT1, HRNR, HSD17B10, HSD17B4, HSDL2, HSF1, HSP90AA1, HSP90AA2P, HSP90AB1, HSP90AB2P, HSP90B1, HSPA1B, HSPA1L, HSPA4, HSPA4L, HSPA5, HSPA6, HSPA7, HSPA8, HSPA9,
HSPB1, HSPD1, HSPE1, HSPH1, HYOU1, IARS1, IGF2BP1, IGF2BP2, IGF2BP3, IGHG2, IGHM, IGKV1-5, IL17B, ILF2, ILF3, IMPDH2, IPO5, IQCB1, IQGAP2, IQSEC1, IRGQ, IRS4, JUP, KARS1, KBTBD6,
KCNH2, KEAP1, KHDRBS1, KHSRP, KLHL12, KPNA2, KRT1, KRT10, KRT13, KRT14, KRT16, KRT17, KRT2, KRT24, KRT27, KRT3, KRT31, KRT33B, KRT35, KRT4, KRT5, KRT6A, KRT6B, KRT6C, KRT71,
KRT75, KRT76, KRT77, KRT78, KRT80, KRT82, KRT85, KRT9, KYAT3, LANCL1, LARP1, LDHA, LETM2, LGALS3BP, LGALS7B, LGMN, LIN7A, LLGL1, LMNA, LRRC15, LRRC47, LSM2, LTV1, LUC7L2, LYAR,
MAP1A, MAP1B, MAP1LC3A, MAP1S, MAP4, MAP7D1, MARS1, MAT2A, MATR3, MAX, MCCC2, MCM3, MCM5, MDH2, MIF, MOV10, MPP2, MRPS11, MRPS14, MRPS22, MSH6, MTAP, MTHFD1, MTHFD1L, MTPN,
MTREX, MYBBP1A, MYC, MYCBP2, MYH9, MYL6, MYO1B, NACA, NAP1L1, NAP1L4, NAT9, NBR1, NCBP1, NCOA5, NCOA7, NDUFS7, NEDD4, NEFH, NEK1, NEK9, NFKB1, NIF3L1, NIP7, NIPSNAP1, NIPSNAP2,
NKRF, NME1, NOC3L, NOM1, NONO, NOP2, NPM1, NSMAF, NUCLEOLIN, NUDT1, NUDT16L1, NUDT21, NUP210, NUP214, NUP88, NXF1, OAT, P4HB, PABPC1, PABPC4, PABPN1, PACS1, PAICS, PAIP2, PCBD1,
PCBP1, PCBP2, PCMT1, PCNA, PDCD6, PDCD6IP, PDHB, PDIA3, PDIA6, PDXK, PEBP1, PEF1, PFN1, PFN2, PGAM2, PGK1, PHB1, PHB2, PHGDH, PIP, PKM, PKP1, PLEC, PLOD1, PLOD3,
PLRG1, PLS3, PNP, POF1B, POFUT2, POLR1A, POLR2A, POLR2E, POT1, PPA1, PPIA, PPP1CA, PPP1CC, PPP2CA, PPP2R1A, PPP2R2B, PPP3CB, PRDX1, PRDX2, PRDX3, PRDX4, PRDX6, PRH2, PRKAA1, PRKAG1,
PRKAR2A, PRKCI, PRKCZ, PRKDC, PRMT1, PRMT5, PRPF19, PRPF38B, PRPF39, PRPF6, PRPH, PRRC2C, PSMA6, PSMB1, PSMB2, PSMB5, PSMC3, PSMC4, PSME3, PSPC1, PTBP1, PUF60, PURA, PWP1, PYGL,
QPCT, RAB11FIP5, RAB15, RAB1A, RAB33B, RAB39A, RAB3GAP2, RAB7A, RAE1, RANBP2, RANBP6, RASSF1, RASSF5, RBBP4, RBBP6, RBM12B, RBM14, RBM15, RBM15B, RBM22, RBM28, RBM3, RBM34, RBM39, RBM4B,
RBMX, RBMXL2, RCBTB1, RCC2, RCN1, RCN2, RDX, RFC1, RFC2, RFC4, RFC5, RNMT, RNPS1, RO60, RPF2, RPL10, RPL10A, RPL10L, RPL11, RPL12, RPL13, RPL13A, RPL14, RPL15, RPL18,
RPL18A, RPL19, RPL21, RPL22, RPL23, RPL23A, RPL24, RPL26L1, RPL27, RPL28, RPL3, RPL30, RPL31, RPL34, RPL35A, RPL36, RPL37A, RPL38, RPL4, RPL5, RPL6, RPL7, RPL7A, RPL7L1, RPL8,
RPLP0, RPLP1, RPLP2, RPN1, RPS10, RPS11, RPS13, RPS14, RPS15A, RPS16, RPS17, RPS18, RPS19, RPS2, RPS20, RPS23, RPS24, RPS25, RPS3, RPS4X, RPS5, RPS6, RPS7, RPS8, RPS9,
RPTN, RRP1, RRS1, RSL1D1, RTCB, RTRAF, RUVBL1, RUVBL2, S100A11, S100A16, S100A8, S100A9, SAFB, SAFB2, SAMHD1, SDHA, SDHB, SEC23A, SEC23B, SEC24A, SEC24B, SEC24C, SEC61A1, SERBP1, SERPINB13,
SERPINB2, SERPINB3, SERPINB4, SERPINH1, SET, SF3A1, SF3B1, SF3B3, SF3B4, SFN, SFPQ, SIGIRR, SLC25A13, SLC25A3, SLC25A5, SLC25A6, SLK, SMARCA4, SMARCB1, SMARCC1, SMARCC2, SMC1A, SNRNP200, SNRNP27, SNRNP70,
SNRPA, SNRPB, SNRPC, SNRPD1, SNRPD2, SNRPD3, SNRPE, SNRPF, SNRPG, SNUPN, SPRR2A, SPRR2B, SPRR2D, SPRR2E, SPRR2G, SPTAN1, SPTBN1, SQSTM1, SRP14, SRP9, SRPX, SRRM2, SRRT, SRSF1, SRSF10,
SRSF11, SRSF2, SRSF3, SRSF4, SRSF5, SRSF7, SRSF9, SSB, SSBP1, SSR4, ST3GAL2, STBD1, STIP1, STK3, STK4, STRAP, STRBP, SUMO1, SUMO4, SUPT16H, SYNCRIP, TAF1, TAF15, TAGLN2, TARDBP,
TBC1D15, TBC1D2B, TCP1, TECR, TEFM, TENM3, TERF1, TEX10, TF, TFG, TGM1, TGM3, THOC6, TIA1, TIAL1, TIMM50, TINF2, TMC1, TMED10, TMEM160, TNRC6B, TOP1, TPI1, TPR, TRA2A,
TRAP1, TRIM21, TRIM28, TRIM41, TRIM45, TSLIG3A, TSR1, TSR2, TTBK2, TUBA1C, TUBA3C, TUBA4A, TUBB, TUBB1, TUBB2A, TUBB2B, TUBB4B, TUBB8, TUFM, TUT4, TXN, U2AF1, U2AF2, U2SURP, UBA5,
UBA52, UBC, UBD, UBE2C, UBE2L3, UNC80, VDAC2, VIM, VSIG8, VTN, WBP2, WDFY3, WDR11, WDR45B, WDR5, WDR62, WDR77, XRCC5, XRCC6, XRN2, YAE1, YBX1, YBX3, YLPM1, YTHDC2,
YTHDF2, YWHAB, YWHAE, YWHAQ, YWHAZ, ZC3H4, ZC3HAV1L, ZCCHC8, ZNF326, ZNF510, ZNF638
